# developmental and epileptic encephalopathy 8

Organism: Drosophila melanogaster
Source: Alliance of Genome Resources disease annotations
Evidence codes: IEA electronic annotation

A developmental and epileptic encephalopathy characterized by seizures with onset before 2 years of age, severe developmental delay, and in some patients hyperekplexia that has material basis in X-linked recessive inheritance of a mutation in the ARHGEF9 gene on chromosome Xq22.1.

Associated genes (1):
- RhoGEF3 (Rho guanine nucleotide exchange factor 3): implicated via orthology, IEA based on ARHGEF9 (Hsa), Arhgef9 (Mmu)

Identifier: DOID:0080215
Synonyms: ARHGEF9-RELATED CONDITION; DEE8; early infantile epileptic encephalopathy 8; EIEE8; hyperekplexia and epilepsy
Parent terms: is a early infantile epileptic encephalopathy; is a hyperekplexia; is a X-linked recessive disease; is a developmental and epileptic encephalopathy
